microRNA set: regulation of cellular component movement
Species: Homo sapiens
Database: miEAA, miRPathDB GO Biological process mature

microRNAs (87):
- hsa-miR-1-3p
- hsa-miR-101-3p
- hsa-miR-1178-5p
- hsa-miR-1181
- hsa-miR-124-3p
- hsa-miR-1255a
- hsa-miR-1255b-5p
- hsa-miR-125a-5p
- hsa-miR-125b-1-3p
- hsa-miR-126-3p
- hsa-miR-128-3p
- hsa-miR-130a-3p
- hsa-miR-132-3p
- hsa-miR-133a-3p
- hsa-miR-133b
- hsa-miR-135a-5p
- hsa-miR-138-5p
- hsa-miR-139-5p
- hsa-miR-140-5p
- hsa-miR-143-3p
- hsa-miR-144-3p
- hsa-miR-145-5p
- hsa-miR-146a-5p
- hsa-miR-1471
- hsa-miR-148a-3p
- hsa-miR-152-3p
- hsa-miR-155-3p
- hsa-miR-155-5p
- hsa-miR-181a-5p
- hsa-miR-182-5p
- hsa-miR-185-5p
- hsa-miR-195-5p
- hsa-miR-196b-5p
- hsa-miR-199a-3p
- hsa-miR-199a-5p
- hsa-miR-200a-3p
- hsa-miR-200b-3p
- hsa-miR-200c-3p
- hsa-miR-203a-3p
- hsa-miR-203a-5p
- hsa-miR-204-5p
- hsa-miR-205-5p
- hsa-miR-206
- hsa-miR-21-5p
- hsa-miR-214-3p
- hsa-miR-218-5p
- hsa-miR-22-3p
- hsa-miR-221-3p
- hsa-miR-222-3p
- hsa-miR-223-3p
- hsa-miR-23a-3p
- hsa-miR-26a-5p
- hsa-miR-27a-3p
- hsa-miR-27a-5p
- hsa-miR-29a-3p
- hsa-miR-29b-1-5p
- hsa-miR-29b-3p
- hsa-miR-29c-3p
- hsa-miR-30a-3p
- hsa-miR-31-3p
- hsa-miR-31-5p
- hsa-miR-3150a-3p
- hsa-miR-3175
- hsa-miR-323a-3p
- hsa-miR-335-5p
- hsa-miR-34a-3p
- hsa-miR-34a-5p
- hsa-miR-34c-5p
- hsa-miR-376c-3p
- hsa-miR-422a
- hsa-miR-429
- hsa-miR-451a
- hsa-miR-452-5p
- hsa-miR-4678
- hsa-miR-495-3p
- hsa-miR-497-5p
- hsa-miR-518a-5p
- hsa-miR-527
- hsa-miR-574-3p
- hsa-miR-625-3p
- hsa-miR-630
- hsa-miR-6716-3p
- hsa-miR-6763-5p
- hsa-miR-6825-3p
- hsa-miR-7-1-3p
- hsa-miR-9-3p
- hsa-miR-9-5p
